GO term: peptidyl-hypusine biosynthetic process
Species: Rattus norvegicus
Database: Gene Ontology annotations
Description: The modification of peptidyl-lysine to form hypusine, peptidyl-N6-(4-amino-2-hydroxybutyl)-L-lysine, an unusual amino acid synthesized post-translationally.
Identifier: GO:0008612
Synonyms: hypusine anabolism; hypusine anabolism from peptidyl-lysine; hypusine biosynthesis; hypusine biosynthetic process; hypusine biosynthetic process from peptidyl-lysine; hypusine formation
Parent terms: is a biosynthetic process; is a protein maturation
Aspect: biological process
Evidence codes: IEA electronic annotation; ISO sequence orthology; ISS sequence or structural similarity

Genes annotated directly (2):
- Dhps (deoxyhypusine synthase): acts upstream of or within, ISO | involved in, IEA; ISO
- Dohh (deoxyhypusine hydroxylase): acts upstream of or within, ISO | involved in, IEA; ISS; ISO
